# positive regulation of natural killer cell degranulation

Organism: Canis lupus familiaris
Source: Gene Ontology annotations
Aspect: biological process
Evidence codes: IEA electronic annotation

Any process that activates or increases the frequency, rate or extent of natural killer cell degranulation.

Genes annotated directly (1):
- LAMP1 (lysosomal associated membrane protein 1): involved in, IEA

Identifier: GO:0043323
Synonyms: positive regulation of natural killer cell granule exocytosis; positive regulation of NK cell degranulation; positive regulation of NK cell granule exocytosis; up regulation of natural killer cell degranulation; up-regulation of natural killer cell degranulation; upregulation of natural killer cell degranulation
Parent terms: is a positive regulation of leukocyte degranulation; is a regulation of natural killer cell degranulation; is a positive regulation of natural killer cell mediated cytotoxicity
Regulates: positively regulates natural killer cell degranulation
